Organism: Homo sapiens
Source: miEAA, NPInter precursor

microRNAs (8):
hsa-mir-137, hsa-mir-29c, hsa-mir-122, hsa-mir-98, hsa-mir-32, hsa-mir-320a, hsa-mir-196a-2, hsa-mir-421

microRNA set: MDM2
